Pathway: L-dopa and L-dopachrome biosynthesis
Species: Homo sapiens
Database: Biocyc, Enrichment Map gene sets
Identifier: PWY-6481

Genes (1):
TYR
